PD181979
Homo sapiens, Probes & Drugs

Targets (5):
- CA1 (carbonic anhydrase 1): biochemical pActivity 7.17
- CA2 (carbonic anhydrase 2): biochemical pActivity 7.28
- CA5A (carbonic anhydrase 5A): biochemical pActivity 7.99
- CA5B (carbonic anhydrase 5B): biochemical pActivity 8.1
- CA7 (carbonic anhydrase 7): biochemical pActivity 8.12
